# phosphoribosylformylglycinamidine cyclo-ligase activity

Organism: Candida dubliniensis CD36
Source: Gene Ontology annotations
Aspect: molecular function
Evidence codes: IEA electronic annotation

Catalysis of the reaction: 2-(formamido)-N(1)-(5-phospho-D-ribosyl)acetamidine + ATP = 5-amino-1-(5-phospho-D-ribosyl)imidazole + ADP + 2 H+ + phosphate.

Genes annotated directly (1):
- ADE5,7 (bifunctional aminoimidazole ribotide synthase/glycinamide ribotide synthase): enables, IEA

Identifier: GO:0004641
Parent terms: is a cyclo-ligase activity
